Gene set: PBMC-L3-CD14+ Monocyte
Species: Homo sapiens
Database: Enrichr library Azimuth 2023
Set type: marker genes of a cell type
Resource: https://azimuth.hubmapconsortium.org/

Genes (9):
S100A12, LYZ, S100A8, FCN1, CTSD, CD14, CTSS, VCAN, MS4A6A
